Organism: Homo sapiens
Source: CellMarker 2.0
Tissue: Middle temporal gyrus
Condition: normal

Marker genes (4):
- EBF1 (EBF transcription factor 1): experiment (PMID 31435019)
- EMCN (endomucin): experiment (PMID 31435019)
- ITIH5 (inter-alpha-trypsin inhibitor heavy chain 5): experiment (PMID 31435019)
- NOSTRIN (nitric oxide synthase trafficking): experiment (PMID 31435019)

Cell type: Endothelial cell, Middle temporal gyrus
Cell Ontology: CL:0000115
Papers: Conserved cell types with divergent features in human versus mouse cortex. Nature 2019 (PMID 31435019)
